RVH-421
Homo sapiens, Harmonizome dataset COSMIC Cell Line Gene Mutation Profiles

Set type: cell line
Association: gene-cell line associations by mutation of gene in cell line
Measurement: gene mutation by data aggregation

Genes (479):
ABCA13, ABCA4, ABCB1, ABCB11, ABCD2, ABL1, ACACB, ACADSB, ACSBG2, ADAM11, ADAM20, ADAM28, ADAMTS16, ADAMTSL2, ADD1, ADGRG4, ADGRV1, ADIPOQ, ADK, AFAP1L1, AIDA, AKAP9, ALAS2, ALK, AMPD1,
AMZ1, ANGPT1, ANK2, ANKRD13B, ANKRD13D, ANXA10, APOB, APOL5, ARHGAP4, ARHGEF11, ARID1A, ASIC1, ASRGL1, ASTN1, ATP6V0A1, ATP8B1, AXDND1, BANP, BBS2, BCAP31, BEGAIN, BRAF, BRINP2, BRINP3, BTBD8,
BTK, BUD13, BUD23, C1QC, CACNA1A, CACNB2, CALCRL, CAMSAP1, CAPN1, CARD10, CAVIN4, CCDC33, CCNG2, CDCA3, CDCA7, CDH18, CDH20, CDH4, CDK5RAP2, CDRT15, CELF4, CENPE, CEP128, CEP43, CES5A,
CETP, CFI, CHD5, CLEC6A, CNBD1, CNGA3, CNTN6, CNTNAP3B, CNTNAP4, COL11A2, COL2A1, COL4A1, COL7A1, COLGALT2, COLQ, CRB1, CRELD2, CSMD1, CSMD3, CUL1, CUL9, CYP4F3, CYRIB, CYSLTR2, DAB2,
DACH1, DAW1, DBF4, DBT, DCAF4, DCHS1, DDO, DDX59, DEAF1, DENND2A, DGKB, DHX16, DLK1, DNAH17, DNAH5, DNAH6, DNAH7, DNM1, DNM3, DNMBP, DOCK5, DPP6, DRC4, DSC2, DSCAML1,
DSEL, DST, E2F8, ECM1, EDEM2, EFCAB3, EMB, EPB41L5, EPDR1, EPG5, EPPK1, EPRS1, ERBB4, ERLEC1, EVX2, EYS, F8, FAM151A, FANCD2, FASN, FAT3, FBN3, FCSK, FER1L6, FGF22,
FGF5, FITM1, FKBP6, FLG2, FN1, FOLR1, FREM1, FRMD6, G2E3, GAK, GAS2, GHSR, GOT2, GP2, GPI, GPR139, GPR183, GPRC6A, GPRIN3, GRHL1, GRIA4, GTF2H2, GYG1, HDAC7, HDAC9,
HELQ, HEPH, HERC2, HK3, HMCN1, HMG20B, HNF4G, HRC, HRNR, HS2ST1, HS6ST2, HSPA14, HSPA2, HTR1E, HTT, HYDIN, IDUA, IFT122, IGHV1OR21-1, IGSF1, IGSF3, IGSF9, IL4R, INVS, IPO5,
ITPR1, KCNH1, KCNH5, KCNN1, KCNQ5, KCTD17, KIR2DL1, KIR2DL3, KLHL18, KRT4, KRT7, KRTAP10-2, KRTAP22-2, KRTAP23-1, L3MBTL4, LAP3, LAPTM4B, LBX2, LHFPL6, LIM2, LIMD2, LOC541473, LOXHD1, LPA, LRBA,
LRP4, LRRC37A3, LRRC42, LRRK1, LYL1, MAGEA10, MAN2B1, MANBAL, MAP2K3, MAP3K19, MBP, MC1R, MCM3, MCOLN3, MCTP2, MDM2, MEPE, MGAT4B, MMP12, MMP19, MMP24, MON2, MRAP, MRPS35, MSLN,
MTDH, MTOR, MUC12, MUC16, MUC19, MUC4, MUSK, MXRA5, MYBPC3, MYH8, MYO1G, MYO7A, NAA25, NBPF10, NDUFA12, NEB, NEFL, NEK4, NELFB, NID1, NLRP3, NLRP5, NLRP9, NOTCH3, NPR1,
NR5A1, NRROS, NSMAF, NTN3, NYNRIN, OAS3, OCLN, OPRK1, OPRPN, OPTN, OR10A5, OR1B1, OR1C1, OR4K15, OR4K2, OR4M2, OR51M1, OR52L1, OR5M3, OR8H1, OR8S1, OSBPL1A, OSBPL2, OSGIN1, PARM1,
PARVA, PCDHB6, PCDHGA8, PCNT, PDE11A, PEG3, PEX1, PGA4, PGA5, PGBD4, PHF19, PHF20, PHF3, PIGQ, PIK3C2G, PIK3R1, PLB1, PLEKHB2, PLEKHG6, PLIN4, PLXNA2, PODXL, POLD2, PPARG, PPARGC1A,
PPFIA3, PPP1R8, PRICKLE1, PRKAG3, PRKDC, PROX1, PRSS58, PRUNE2, PSG5, PSMA8, PTK2, PTPRN, PTPRZ1, RABEPK, RABGAP1L, RANBP2, RAPGEF5, RASSF4, RBM42, RGPD4, RGS12, RHCE, RIMS2, RIN1, RNF123,
RPS6KA6, RUBCN, SAMD9, SCN1A, SCN7A, SDK1, SEC31A, SELENOP, SEM1, SERINC2, SERPINA2, SEZ6L, SFTPC, SH3RF2, SHC2, SHISAL1, SIAH1, SIGLEC5, SIGLEC9, SLC12A8, SLC25A35, SLC26A4, SLC26A7, SLC2A5, SLC30A5,
SLC36A4, SLC47A2, SLC8B1, SLIT1, SMC2, SMG7, SOWAHB, SPANXD, SPHKAP, SPTB, SRRT, STAC, STRN4, STX11, SUN5, SYNE1, TACR2, TANC1, TAOK1, TBC1D26, TBC1D9, TBX1, TCF4, TDRD9, TENM2,
TERB1, TEX19, TFE3, TFEC, TG, TGM1, THOC7, TJP3, TMC5, TMEM51, TNC, TNFAIP3, TNFSF11, TNRC18, TOR3A, TP53, TRAF2, TRAF7, TRAIP, TRHR, TRIM59, TRMT1, TRPM2, TRPV1, TRRAP,
TSEN2, TSKS, TSNARE1, TTC13, TTF1, TTN, TUBA3C, TUSC3, TUT4, TXNRD1, UBA6, UBTF, UGT1A10, UNC13D, UNC45B, UNC5C, UPK3BL1, UROC1, USP11, VPS13B, VPS45, VSIG10, VSIG8, VWCE, VWF,
WASL, WDR59, WDR7, WDR81, WDR87, WNK1, WNT2B, XIRP2, XYLT1, ZBTB45, ZEB1, ZIM2, ZIM3, ZNF101, ZNF208, ZNF211, ZNF222, ZNF256, ZNF577, ZNF582, ZNF626, ZNF675, ZNF69, ZNF777, ZNF804B,
ZRANB3, ZSCAN20, ZSCAN23, ZSCAN32
